Organism: Caenorhabditis elegans
Source: WormEnrichr library Anatomic Associations WormBase 2018
Set type: genes associated with an anatomical structure

Genes (18):
plp-1, pes-1, egl-18, ceh-13, sdz-33, sdz-4, sun-1, ref-1, nhr-2, ceh-43, unc-40, scc-1, mrg-1, sdz-36, elt-6, cnd-1, inx-3, mes-3

Set: ABalpp(WBbt:0006486)
